Organism: Homo sapiens
Source: Enrichr library Rare Diseases GeneRIF ARCHS4 Predictions
Set type: genes associated with a disease
Resource: https://www.ncbi.nlm.nih.gov/gene/about-generif

Genes (200):
ACADVL, ACTN1, ACTN4, ADAM15, ADAM9, ADCY6, AKT1, AKT1S1, ALCAM, ANKRD52, AP3D1, APLP2, APP, ARFGAP1, ARHGAP31, ARHGEF17, ASPH, ATN1, ATP2A2, ATRN, BCAR1, BOK, BSG, CALR, CAPN2,
CAPNS1, CAVIN1, CD151, CD276, CD63, CD81, CDC42BPB, CDC42EP1, CENPB, CEP170B, CHMP4B, CHPF, CHPF2, CLPTM1, CLUH, CNOT12, COL18A1, COL4A2, COPG1, CRIM1, CRTAP, CTNNA1, CTSD, CUEDC1, CYFIP1,
DAB2IP, DAG1, DAPK3, DVL1, DVL3, EHD2, EIF4G1, EPAS1, ERF, FGFRL1, FLII, FLNA, FLNB, GAA, GALNT2, GANAB, GBF1, GIPC1, GNG12, GNS, GPC1, GPR107, GRINA, GRN, GSN,
HDLBP, HEG1, IER3, INF2, INPPL1, INTS1, ITGA3, ITGB1, ITGB5, KIF13A, KIF1C, KIFC3, KIRREL1, LAMB1, LAMB2, LAMC1, LAMP1, LGALS3BP, LMNA, LRP1, LRP5, LRRC59, LZTS2, MAFK, MAN1B1,
MAP3K6, MAP4, MAPKAPK2, MFN2, MGAT4B, MINK1, MMP14, MOGS, MPRIP, MXRA7, MYO1C, MYO1E, MYOF, NACC1, NAGLU, NCOR2, NDST1, NECTIN2, NFE2L1, NHERF2, NIBAN2, NOMO1, NOMO2, NUCB1, OGDH,
P4HB, PACSIN3, PALM2AKAP2, PARVA, PDGFB, PDXK, PFKP, PKM, PLEKHM2, PLOD1, PLOD3, PLXNB2, PLXND1, PRKACA, PTPA, PTPN23, PTPRM, PVR, PXDC1, RAB11FIP5, RAD23B, RHBDF1, RHOC, RRAS, RRBP1,
SAMD4A, SCAF1, SCRIB, SDF4, SEC61A1, SELENON, SERPINH1, SH3BP4, SH3PXD2A, SHB, SHC1, SLC12A4, SLC20A2, SLC27A4, SLC39A7, SLC4A2, SLC9A1, SMG5, SMTN, SNX33, SORBS3, SPR, SPSB1, SQSTM1, SRXN1,
SUPT6H, SURF4, SYDE1, SYNPO, TAOK2, TBC1D9B, TEAD1, TFE3, TIMP2, TJP2, TMEM184B, TMEM214, TMEM63B, TNFRSF12A, TNS2, TNS3, TPCN1, TRIP10, TSPAN4, TSPAN9, TTYH3, UBTD1, UPF1, WFS1, ZDHHC5

Gene set: Cataract congenital autosomal dominant
